Organism: Mus musculus
Source: Enrichr library MGI Mammalian Phenotype 2017
Set type: genes associated with a phenotype

Genes (15):
Tbx20 Shroom3 Efemp1 Pcsk5 Lrp1 Msx1 Nprl3 Hoxb2 Acat2 Fgf9 Ccn3 Vangl2 Grhl2 Rab34 Hoxb4

Set: MP:0003385 abnormal body wall morphology
